Heart Failure, Right-Sided
Homo sapiens, Enrichr library DisGeNET

Set type: genes associated with a disease
Resource: https://www.disgenet.org

Genes (105):
- SCD (stearoyl-CoA desaturase)
- TNNT2 (troponin T2, cardiac type)
- TRIM69 (tripartite motif containing 69)
- PPARG (peroxisome proliferator activated receptor gamma)
- ATP1A3 (ATPase Na+/K+ transporting subunit alpha 3)
- AGTR1 (angiotensin II receptor type 1)
- ELOVL6 (ELOVL fatty acid elongase 6)
- ACLY (ATP citrate lyase)
- PON1 (paraoxonase 1)
- GPX4 (glutathione peroxidase 4)
- CS (citrate synthase)
- GATM (glycine amidinotransferase)
- REN (renin)
- SIRT1 (sirtuin 1)
- IFNG (interferon gamma)
- NOS3 (nitric oxide synthase 3)
- RETN (resistin)
- UCN2 (urocortin 2)
- VWF (von Willebrand factor)
- ACE (angiotensin I converting enzyme)
- PTH (parathyroid hormone)
- APCS (amyloid P component, serum)
- XDH (xanthine dehydrogenase)
- GSK3B (glycogen synthase kinase 3 beta)
- PCK1 (phosphoenolpyruvate carboxykinase 1)
- ITGB1 (integrin subunit beta 1)
- EPHX2 (epoxide hydrolase 2)
- ATP2A1 (ATPase sarcoplasmic/endoplasmic reticulum Ca2+ transporting 1)
- IL1B (interleukin 1 beta)
- HIF1A (hypoxia inducible factor 1 subunit alpha)
- NPPA (natriuretic peptide A)
- SLC9A1 (solute carrier family 9 member A1)
- ADRA2C (adrenoceptor alpha 2C)
- ADRB3 (adrenoceptor beta 3)
- CCN2 (cellular communication network factor 2)
- GHRL (ghrelin and obestatin prepropeptide)
- IL6 (interleukin 6)
- INS (insulin)
- SOD1 (superoxide dismutase 1)
- CRP (C-reactive protein)
- TNF (tumor necrosis factor)
- GDF15 (growth differentiation factor 15)
- SOD3 (superoxide dismutase 3)
- ALB (albumin)
- FASN (fatty acid synthase)
- ADRB1 (adrenoceptor beta 1)
- EDNRA (endothelin receptor type A)
- NPPB (natriuretic peptide B)
- AVP (arginine vasopressin)
- MSTN (myostatin)
- RAC1 (Rac family small GTPase 1)
- FBLN5 (fibulin 5)
- TNFRSF1A (TNF receptor superfamily member 1A)
- POMC (proopiomelanocortin)
- CFD (complement factor D)
- PRKAR2B (protein kinase cAMP-dependent type II regulatory subunit beta)
- NOX1 (NADPH oxidase 1)
- PPARGC1A (PPARG coactivator 1 alpha)
- TP53 (tumor protein p53)
- HMOX1 (heme oxygenase 1)
- HTR2B (5-hydroxytryptamine receptor 2B)
- UCP1 (uncoupling protein 1)
- OLR1 (oxidized low density lipoprotein receptor 1)
- ATP2A2 (ATPase sarcoplasmic/endoplasmic reticulum Ca2+ transporting 2)
- NOS2 (nitric oxide synthase 2)
- CSF2 (colony stimulating factor 2)
- CIDEA (cell death inducing DFFA like effector a)
- KAT8 (lysine acetyltransferase 8)
- CSF3 (colony stimulating factor 3)
- HSPB1 (heat shock protein family B (small) member 1)
- SOD2 (superoxide dismutase 2)
- PTGS2 (prostaglandin-endoperoxide synthase 2)
- PTGS1 (prostaglandin-endoperoxide synthase 1)
- CXCL2 (C-X-C motif chemokine ligand 2)
- PLAT (plasminogen activator, tissue type)
- TICAM1 (TIR domain containing adaptor molecule 1)
- PRL (prolactin)
- EDN1 (endothelin 1)
- RBP4 (retinol binding protein 4)
- AVPR2 (arginine vasopressin receptor 2)
- AGT (angiotensinogen)
- CAT (catalase)
- PEBP1 (phosphatidylethanolamine binding protein 1)
- NOX4 (NADPH oxidase 4)
- ADIPOQ (adiponectin, C1Q and collagen domain containing)
- NFE2L2 (NFE2 like bZIP transcription factor 2)
- NPR1 (natriuretic peptide receptor 1)
- PDPK1 (3-phosphoinositide dependent protein kinase 1)
- ABCC4 (ATP binding cassette subfamily C member 4 (PEL blood group))
- VEGFA (vascular endothelial growth factor A)
- NR3C2 (nuclear receptor subfamily 3 group C member 2)
- NRIP1 (nuclear receptor interacting protein 1)
- ACACA (acetyl-CoA carboxylase alpha)
- MAP2K7 (mitogen-activated protein kinase kinase 7)
- CYBB (cytochrome b-245 beta chain)
- APOC1 (apolipoprotein C1)
- EDNRB (endothelin receptor type B)
- BMPR2 (bone morphogenetic protein receptor type 2)
- GRK2 (G protein-coupled receptor kinase 2)
- PPP1R1A (protein phosphatase 1 regulatory inhibitor subunit 1A)
- TUBB (tubulin beta class I)
- PIK3CG (phosphatidylinositol-4,5-bisphosphate 3-kinase catalytic subunit gamma)
- GCG (glucagon)
- SERPINE1 (serpin family E member 1)
- NRG1 (neuregulin 1)
